Organism: Homo sapiens
Source: ChEA3 tissue library, upper GI
Content: genes co-expressed with the factor in samples of this tissue

Co-expressed genes (300):
RP11-118B18.3 RP11-814E24.3 RPS12P27 CHST13 LDHAP5 CYCSP4 CYP2C19 HTR5BP COX7BP2 HILPDA ZNF549 RHOH LRRC31 AMZ1 CREB3L3 RP11-459A10.1 ELOVL4 FTLP14 AC016700.6 BCL2L15 ENPP7P1 SAMD7 ANAPC10P1 HAVCR1 RPS26P13
AC026271.5 PPIAL4D ITIH4 TMEM209 PGPEP1L RASSF7 ARL14 H2BC18 C1orf53 AC093142.2 CA3 CTB-159G17.3 TMEM92 NAA60 CTD-2036J7.1 HMGN2P15 LINC00674 KAAG1 CTD-2158P22.1 PLEKHD1 ARMCX6 SERPINA4 ZNF764 DGAT2 RERGL
RP4-675G8.3 RPS2P35 MLIP RP11-312J18.5 TDH GFER RCAN3 GARIN5A C16orf89 HPDL TMEM42 ZNF267 PRELID2 RPL23AP2 EIF4BP7 RPL21P129 CLDND2 MTHFS BMP3 AK1 MYOM3 ZC3HC1 RAET1G SERHL2 DNAH17
TCL1B RPL29P33 AC017081.2 RPL19P21 GDPD2 PDXDC1 GP5 OS9 UPP2 AMMECR1L SLC26A1 PTCHD3P2 PTMAP5 SLAIN1 ZNRF1 ATXN7L3 TMEM38A ALG10 ERICH5 RP4-631H13.6 AC093716.1 RPL23AP23 CR848007.2 RPS23P7 BRI3BP
SLC38A4 ZNF211 ZNF518A GSTA1 AC008155.1 KRT18P61 FAR1 FOXB1 SSPN BP-2171C21.2 RP11-512G4.1 FOXA2 SPINK1 UQCRFS1P2 DDX43P2 PCMTD1P7 SNAPC5 ANKRD18CP MYOT LYG1 PAIP2 TRMT5 PDE4DIPP4 FGL1 SULT1A3
RPL23AP11 RP11-296E7.1 TMEM238L RPSAP66 BMS1P21 RP4-777O23.3 PYY2 NOL12 MICE CTD-2083E4.5 CTC-543D15.1 NUS1P2 LINC02881 AC069257.6 MT1DP PPP1R2P1 PGBD4P3 CTD-2285G11.1 ANTXRLP1 RP11-23J9.6 BMS1P7 CYP4A26P RP11-84A14.6 RP11-1036E20.7 RP11-403I13.9
RBMY2BP MYADM AP005242.1 DPPA2P4 AQP2 RP11-141C7.5 AC007272.3 RP11-369J21.13 HHATL RP11-1221G12.2 RP11-15B24.3 SIGLEC22P DEFB109A RBMY2CP RBMY2DP AC003958.1 KRT41P ACOT6 GPR79P WHR1B NBPF5P RP11-131J4.12 RNY4P13 RP3-511B24.5 CLDN12
TRBV27 DEFB109B PARP4P3 HNRNPA3P11 RP11-69H7.2 SAA4 AC096579.13 CLDN34 OOSP1 CH17-478G19.2 PDZK1P1 RP11-58C22.1 IFITM4P AC114737.3 OR5BK1P PSG11 AC131097.4 TRGV2 RP11-231I13.2 TRGV1 PDPK2P RP11-885B4.2 OR7E28P AL450992.6 C5orf67
REG3G RP11-403P17.5 ANKRD20A17P AC144568.4 TMSB4XP6 IGKJ2 RP11-193F5.4 CTD-2547E10.6 LDC1P RP11-303G3.6 XXBAC-BPG32J3.20 MYH7 SFTA3 SAA2-SAA4 AC007389.1 RP11-96A1.4 RP11-645C24.4 CTD-2313N18.7 RP11-392E22.5 IGKJ1 ANTXRL CYP4F25P AC010642.2 RP11-702H23.2 MYBPC1
MED28P7 RP11-132M7.2 RP11-236F9.2 GRIFIN RP11-81A22.5 KRTAP5-2 AC018804.6 SNX18P26 RP11-157L3.6 AGAP13P RP11-382B18.5 AKR1C8 TUBA3E OR5BT1P TSSK2 TTN OR52V1P OR6E1P AC004381.8 UGT2B7 FRG2KP OR8T1P RP11-690I21.3 RP11-403I13.4 NUP210P3
OR6F1 ADAM21 IMPA1P1 DDIT4L IGHGP OR1H1P TSSK1B IGF2BP2 RP11-402G3.5 UBE2Q2P11 RP11-404P21.9 RP11-12A20.11 AC073464.7 DRC11L PRSS51 RP5-1173I20.1 RP11-274B21.13 PCBP2P1 HCG22 AC092835.2 RP11-100G15.12 UMOD GCSHP3 RP11-119F19.4 TPBGL
UBE2L4 PFN1P10 AC027682.1 UBXN8 IGKJ4 PKD1L3 AC055876.1 CEACAM20 RP1-172N19.1 RP11-65N13.6 GOLGA8M RP11-73B2.6 AP002884.2 RP11-192N10.2 RPL23AP1 FAM90A12 RP11-119J18.1 RP11-55J15.2 MRPL35P3 MRPS6P2 CYP2G1P LINC03124 XXBAC-BPG181B23.6 VGLL1 CATSPERZ

Transcription factor: ZNF883 (zinc finger protein 883)
